SIX6 (Homo sapiens): relations recorded in curated interaction databases

SIX6 interacts with CCL1 (IntAct) [PMID 33179750]; CCL26 (IntAct) [PMID 33179750]; CLUH (BioGRID) [PMID 33961781]; GTF2A1L (IntAct/BioGRID) [PMID 20211142]; PPBP (IntAct) [PMID 33179750]; SERPINB8 (BioGRID) [PMID 33961781]; SIX3 (BioGRID) [PMID 33961781]; TLE1 (BIND/BioGRID/HPRD) [PMID 12441302, 33961781]; TLE3 (BioGRID) [PMID 33961781]; TLE4 (BioGRID) [PMID 33961781]; TLE5 (BIND/BioGRID/HPRD) [PMID 12441302, 33961781]; XCL2 (IntAct) [PMID 33179750].